Set: DKD target full
Species: Homo sapiens
Database: Enrichr library Enrichr Users Contributed Lists 2020
Set type: gene lists contributed by users
Resource: https://maayanlab.cloud/Enrichr

Genes (10):
- MAPK1 (mitogen-activated protein kinase 1)
- VEGFA (vascular endothelial growth factor A)
- MMP2 (matrix metallopeptidase 2)
- STAT3 (signal transducer and activator of transcription 3)
- MMP9 (matrix metallopeptidase 9)
- HRAS (HRas proto-oncogene, GTPase)
- GAPDH (glyceraldehyde-3-phosphate dehydrogenase)
- FGF2 (fibroblast growth factor 2)
- CASP3 (caspase 3)
- EGFR (epidermal growth factor receptor)
